glycosylase
Homo sapiens, Harmonizome dataset GeneRIF Biological Term Annotations

Set type: biological term
Association: gene-biological term associations from literature-supported statements describing functions of genes
Measurement: association by literature curation

Genes (42):
- ALKBH2 (alkB homolog 2, alpha-ketoglutarate dependent dioxygenase)
- APEX1 (apurinic/apyrimidinic endodeoxyribonuclease 1)
- APOBEC3G (apolipoprotein B mRNA editing enzyme catalytic subunit 3G)
- BCR (BCR activator of RhoGEF and GTPase)
- CCNO (cyclin O)
- CPS1 (carbamoyl-phosphate synthase 1)
- DNMT1 (DNA methyltransferase 1)
- DNMT3B (DNA methyltransferase 3 beta)
- DNMT3L (DNA methyltransferase 3 like)
- ERCC1 (ERCC excision repair 1, endonuclease non-catalytic subunit)
- ERCC4 (ERCC excision repair 4, endonuclease catalytic subunit)
- ERCC6 (ERCC excision repair 6, chromatin remodeling factor)
- ESR1 (estrogen receptor 1)
- GAPDH (glyceraldehyde-3-phosphate dehydrogenase)
- HUS1 (HUS1 checkpoint clamp component)
- MBD4 (methyl-CpG binding domain 4, DNA glycosylase)
- MIR29A (microRNA 29a)
- MPG (N-methylpurine DNA glycosylase)
- MUTYH (mutY DNA glycosylase)
- NEIL1 (nei like DNA glycosylase 1)
- NEIL2 (nei like DNA glycosylase 2)
- NEIL3 (nei like DNA glycosylase 3)
- NTHL1 (nth like DNA glycosylase 1)
- OGG1 (8-oxoguanine DNA glycosylase)
- PCNA (proliferating cell nuclear antigen)
- POLB (DNA polymerase beta)
- PPM1D (protein phosphatase, Mg2+/Mn2+ dependent 1D)
- RAD1 (RAD1 checkpoint DNA exonuclease)
- RAD9A (RAD9 checkpoint clamp component A)
- RPA2 (replication protein A2)
- SIRT1 (sirtuin 1)
- SMUG1 (single-strand-selective monofunctional uracil-DNA glycosylase 1)
- SUMO1 (small ubiquitin like modifier 1)
- SUMO3 (small ubiquitin like modifier 3)
- TDG (thymine DNA glycosylase)
- TP53 (tumor protein p53)
- UHRF1 (ubiquitin like with PHD and ring finger domains 1)
- UHRF2 (ubiquitin like with PHD and ring finger domains 2)
- UNG (uracil DNA glycosylase)
- WRN (WRN RecQ like helicase)
- XPC (XPC complex subunit, DNA damage recognition and repair factor)
- XRCC1 (X-ray repair cross complementing 1)
